Organism: Homo sapiens
Source: Harmonizome dataset COMPARTMENTS Text-mining Protein Localization Evidence Scores
Set type: cellular component
Association: protein-cellular component associations from automated text-mining of biomedical literature
Measurement: association by text-mining

Genes (36):
- PDC (phosducin)
- PDCL (phosducin like)
- DNAAF10 (dynein axonemal assembly factor 10)
- FA2H (fatty acid 2-hydroxylase)
- CA8 (carbonic anhydrase 8 (inactive))
- USP2 (ubiquitin specific peptidase 2)
- ENTPD8 (ectonucleoside triphosphate diphosphohydrolase 8)
- NCBP1 (nuclear cap binding protein subunit 1)
- AGPS (alkylglycerone phosphate synthase)
- NLN (neurolysin)
- ENTPD3 (ectonucleoside triphosphate diphosphohydrolase 3)
- USP1 (ubiquitin specific peptidase 1)
- LSM4 (LSM4 homolog, U6 small nuclear RNA and mRNA degradation associated)
- ENTPD1 (ectonucleoside triphosphate diphosphohydrolase 1)
- PHGDH (phosphoglycerate dehydrogenase)
- MATK (megakaryocyte-associated tyrosine kinase)
- TECTA (tectorin alpha)
- PFN4 (profilin family member 4)
- PFN2 (profilin 2)
- PFN1 (profilin 1)
- AXIN2 (axin 2)
- ACP3 (acid phosphatase 3)
- CYP4A22 (cytochrome P450 family 4 subfamily A member 22)
- KIF5B (kinesin family member 5B)
- LYZ (lysozyme)
- CDIPT (CDP-diacylglycerol--inositol 3-phosphatidyltransferase)
- ENO1 (enolase 1)
- DSG1 (desmoglein 1)
- CYP4A11 (cytochrome P450 family 4 subfamily A member 11)
- GP2 (glycoprotein 2)
- PHB1 (prohibitin 1)
- ALK (ALK receptor tyrosine kinase)
- PI3 (peptidase inhibitor 3)
- DNAH8 (dynein axonemal heavy chain 8)
- FASN (fatty acid synthase)
- IDH2 (isocitrate dehydrogenase (NADP(+)) 2)

Gene list: exine
The outer layer of the pollen grain wall which is composed primarily of sporopollenin. (Gene Ontology, GO_0043668)
